Gene list: Childhood Myelodysplastic Syndrome
Species: Homo sapiens
Database: Enrichr library DisGeNET
Set type: genes associated with a disease
Resource: https://www.disgenet.org

Genes (16):
BCL2L10 DICER1 DNMT1 EZH2 FECH HLA-C IDH2 MIR196B PAFAH1B1 PPARG SCN4A SF3B1 TET2 TP53 U2AF1 YWHAE
